Organism: Homo sapiens
Source: Enrichr library Jensen TISSUES (part 6 of 6)
Set type: genes or proteins expressed in a tissue or cell type
Resource: http://tissues.jensenlab.org/

Genes, continued:
TAF7L, TAF8, TAF9B, TAFA2, TAFA5, TAFAZZIN, TAGAP, TAGLN, TAGLN2, TAL1, TAL2, TALDO1, TAMALIN, TAMM41, TANC1, TANC2, TANGO2, TANGO6, TANK, TAOK1, TAOK2, TAOK3, TAP1, TAP2, TAPBP,
TAPBPL, TAPT1, TARBP1, TARBP2, TARDBP, TARS1, TARS2, TARS3, TAS1R1, TAS1R3, TAS2R39, TAS2R42, TAS2R60, TASL, TASOR, TASOR2, TASP1, TAT, TATDN1, TATDN2, TATDN3, TAX1BP1, TAX1BP3, TBC1D1, TBC1D10A,
TBC1D10B, TBC1D10C, TBC1D12, TBC1D13, TBC1D14, TBC1D15, TBC1D16, TBC1D17, TBC1D19, TBC1D2, TBC1D20, TBC1D21, TBC1D22A, TBC1D22B, TBC1D23, TBC1D24, TBC1D25, TBC1D26, TBC1D2B, TBC1D3, TBC1D30, TBC1D31, TBC1D32, TBC1D3B, TBC1D3C,
TBC1D3F, TBC1D3H, TBC1D4, TBC1D5, TBC1D7, TBC1D8, TBC1D8B, TBC1D9, TBC1D9B, TBCA, TBCB, TBCC, TBCCD1, TBCD, TBCE, TBCEL, TBCK, TBK1, TBKBP1, TBL1X, TBL1XR1, TBL1Y, TBL2, TBL3, TBP,
TBPL1, TBPL2, TBR1, TBX10, TBX18, TBX19, TBX2, TBX20, TBX21, TBX22, TBX3, TBX4, TBX5, TBXA2R, TBXAS1, TC2N, TCAF1, TCAF2, TCAIM, TCAP, TCEA1, TCEA2, TCEA3, TCEAL1, TCEAL2,
TCEAL3, TCEAL4, TCEAL5, TCEAL6, TCEAL7, TCEAL8, TCEAL9, TCEANC, TCEANC2, TCERG1, TCF12, TCF15, TCF19, TCF20, TCF21, TCF23, TCF25, TCF3, TCF4, TCF7, TCF7L1, TCF7L2, TCFL5, TCHH, TCHHL1,
TCHP, TCIM, TCIRG1, TCL1B, TCN1, TCN2, TCOF1, TCP1, TCP10L, TCP10L2, TCP11L1, TCP11L2, TCTA, TCTN1, TCTN2, TCTN3, TDG, TDO2, TDP1, TDP2, TDRD1, TDRD10, TDRD12, TDRD3, TDRD5,
TDRD7, TDRD9, TDRKH, TDRP, TEAD1, TEAD2, TEAD3, TEAD4, TEC, TECPR1, TECPR2, TECR, TECTA, TEDC1, TEDC2, TEF, TEFM, TEK, TEKT1, TEKT2, TEKT3, TEKT4, TEKT5, TEKTIP1, TELO2,
TEN1, TENM1, TENM2, TENM3, TENT2, TENT4A, TENT4B, TENT5A, TENT5B, TENT5C, TEP1, TEPSIN, TERB2, TERF1, TERF2, TERF2IP, TERT, TES, TESC, TESK1, TESK2, TESPA1, TET1, TET2, TET3,
TEX10, TEX11, TEX13B, TEX14, TEX15, TEX2, TEX22, TEX26, TEX261, TEX264, TEX29, TEX30, TEX35, TEX44, TEX47, TEX9, TF, TFAM, TFAP2A, TFAP2B, TFAP2C, TFAP2D, TFAP2E, TFAP4, TFB1M,
TFB2M, TFCP2, TFCP2L1, TFDP1, TFDP2, TFE3, TFEB, TFEC, TFF1, TFG, TFIP11, TFPI, TFPI2, TFPT, TFR2, TFRC, TG, TGDS, TGFA, TGFB1, TGFB1I1, TGFB2, TGFB3, TGFBI, TGFBR1,
TGFBR2, TGFBR3, TGFBRAP1, TGIF1, TGIF2, TGIF2LY, TGM1, TGM2, TGM3, TGM5, TGM6, TGOLN2, TGS1, THADA, THAP1, THAP11, THAP12, THAP2, THAP3, THAP4, THAP5, THAP6, THAP7, THAP8, THAP9,
THBD, THBS1, THBS2, THBS3, THBS4, THEM4, THEM6, THEMIS2, THG1L, THNSL1, THNSL2, THOC1, THOC2, THOC3, THOC5, THOC6, THOC7, THOP1, THRA, THRAP3, THRB, THRSP, THSD1, THSD4, THSD7A,
THSD7B, THTPA, THUMPD1, THUMPD2, THUMPD3, THY1, THYN1, TIA1, TIAL1, TIAM1, TIAM2, TICAM1, TICAM2, TICRR, TIE1, TIFA, TIGAR, TIGD1, TIGD2, TIGD3, TIGD4, TIGD6, TIGD7, TIMCC, TIMD4,
TIMELESS, TIMM10, TIMM10B, TIMM13, TIMM17A, TIMM17B, TIMM21, TIMM22, TIMM23B, TIMM29, TIMM44, TIMM50, TIMM8A, TIMM8B, TIMM9, TIMMDC1, TIMP1, TIMP2, TIMP3, TIMP4, TINAG, TINAGL1, TINF2, TIPARP, TIPE1,
TIPE2, TIPE3, TIPIN, TIPRL, TIRAP, TJAP1, TJP1, TJP2, TJP3, TK1, TK2, TKFC, TKT, TKTL2, TLCD1, TLCD2, TLCD3A, TLCD3B, TLCD4, TLCD5, TLDC2, TLE1, TLE2, TLE3, TLE4,
TLE5, TLE6, TLK1, TLK2, TLL1, TLL2, TLN1, TLN2, TLNRD1, TLR1, TLR2, TLR3, TLR4, TLR5, TLR6, TLR7, TLR8, TLR9, TLX3, TM2D1, TM2D2, TM2D3, TM4SF1, TM4SF18, TM6SF1,
TM7SF2, TM7SF3, TM9SF1, TM9SF2, TM9SF3, TM9SF4, TMA16, TMA7, TMBIM1, TMBIM4, TMBIM6, TMC1, TMC2, TMC3, TMC4, TMC5, TMC6, TMC7, TMC8, TMCC1, TMCC2, TMCC3, TMCO1, TMCO4, TMCO6,
TMED1, TMED10, TMED2, TMED3, TMED4, TMED5, TMED6, TMED8, TMED9, TMEFF2, TMEM100, TMEM101, TMEM102, TMEM106A, TMEM106B, TMEM106C, TMEM107, TMEM108, TMEM109, TMEM11, TMEM114, TMEM115, TMEM116, TMEM117, TMEM119,
TMEM120B, TMEM121, TMEM123, TMEM126A, TMEM126B, TMEM127, TMEM128, TMEM129, TMEM131, TMEM131L, TMEM132A, TMEM132C, TMEM134, TMEM135, TMEM138, TMEM139, TMEM140, TMEM141, TMEM143, TMEM144, TMEM147, TMEM14A, TMEM14B, TMEM14C, TMEM150A,
TMEM150B, TMEM150C, TMEM151A, TMEM156, TMEM160, TMEM161A, TMEM161B, TMEM163, TMEM164, TMEM165, TMEM167A, TMEM167B, TMEM168, TMEM17, TMEM170A, TMEM170B, TMEM171, TMEM175, TMEM176A, TMEM176B, TMEM177, TMEM178A, TMEM179B, TMEM18, TMEM181,
TMEM182, TMEM183A, TMEM184A, TMEM184B, TMEM184C, TMEM185A, TMEM186, TMEM187, TMEM192, TMEM196, TMEM200A, TMEM200C, TMEM201, TMEM202, TMEM203, TMEM204, TMEM205, TMEM208, TMEM209, TMEM212, TMEM214, TMEM215, TMEM216, TMEM218, TMEM219,
TMEM220, TMEM222, TMEM223, TMEM225, TMEM229A, TMEM229B, TMEM230, TMEM231, TMEM232, TMEM233, TMEM234, TMEM236, TMEM237, TMEM242, TMEM243, TMEM244, TMEM245, TMEM248, TMEM25, TMEM252, TMEM254, TMEM255A, TMEM255B, TMEM256, TMEM258,
TMEM259, TMEM26, TMEM260, TMEM263, TMEM266, TMEM267, TMEM268, TMEM273, TMEM33, TMEM35B, TMEM37, TMEM38A, TMEM38B, TMEM39A, TMEM39B, TMEM40, TMEM41A, TMEM41B, TMEM42, TMEM43, TMEM44, TMEM45A, TMEM45B, TMEM47, TMEM50A,
TMEM50B, TMEM51, TMEM51-AS2, TMEM52B, TMEM53, TMEM54, TMEM59, TMEM59L, TMEM60, TMEM61, TMEM62, TMEM63A, TMEM63B, TMEM63C, TMEM64, TMEM65, TMEM67, TMEM68, TMEM69, TMEM70, TMEM71, TMEM72, TMEM74, TMEM74B, TMEM79,
TMEM80, TMEM86A, TMEM86B, TMEM87A, TMEM87B, TMEM88, TMEM8B, TMEM9, TMEM94, TMEM97, TMEM98, TMEM9B, TMF1, TMIE, TMIGD1, TMIGD2, TMLHE, TMOD1, TMOD2, TMOD3, TMPO, TMPPE, TMPRSS11B, TMPRSS11D, TMPRSS11F,
TMPRSS12, TMPRSS13, TMPRSS3, TMPRSS4, TMPRSS7, TMSB10, TMSB15A, TMSB4X, TMT1A, TMT1B, TMTC1, TMTC2, TMTC3, TMTC4, TMUB1, TMUB2, TMX1, TMX2, TMX3, TMX4, TNC, TNFAIP1, TNFAIP2, TNFAIP3, TNFAIP6,
TNFAIP8, TNFRSF10A, TNFRSF10B, TNFRSF10C, TNFRSF10D, TNFRSF11A, TNFRSF11B, TNFRSF12A, TNFRSF13B, TNFRSF13C, TNFRSF14, TNFRSF17, TNFRSF18, TNFRSF19, TNFRSF1A, TNFRSF1B, TNFRSF21, TNFRSF25, TNFRSF4, TNFRSF8, TNFRSF9, TNFSF10, TNFSF11, TNFSF12, TNFSF13,
TNFSF13B, TNFSF14, TNFSF15, TNFSF18, TNFSF4, TNFSF8, TNFSF9, TNIK, TNIP1, TNIP2, TNIP3, TNK1, TNK2, TNKS, TNKS2, TNMD, TNN, TNNC1, TNNC2, TNNI1, TNNI2, TNNI3, TNNT1, TNNT2, TNNT3,
TNPO1, TNPO2, TNPO3, TNR, TNRC18, TNRC6A, TNRC6C, TNS1, TNS2, TNS3, TNS4, TNXB, TOB1, TOB2, TOE1, TOGARAM1, TOGARAM2, TOLLIP, TOM1, TOM1L1, TOM1L2, TOMM20, TOMM20L, TOMM22, TOMM34,
TOMM40, TOMM40L, TOMM5, TOMM6, TOMM7, TOMM70, TONSL, TOP1, TOP1MT, TOP2A, TOP2B, TOP3A, TOP6BL, TOPAZ1, TOPBP1, TOPORS, TOR1A, TOR1AIP1, TOR1AIP2, TOR1B, TOR2A, TOR3A, TOR4A, TOX, TOX2,
TOX4, TP53, TP53AIP1, TP53BP1, TP53BP2, TP53I11, TP53I13, TP53I3, TP53INP1, TP53INP2, TP53RK, TP53TG3B, TP53TG3C, TP63, TP73, TPBG, TPCN1, TPCN2, TPD52, TPD52L1, TPD52L2, TPD52L3, TPGS2, TPH1, TPH2,
TPI1, TPK1, TPM1, TPM2, TPM3, TPM4, TPMT, TPP1, TPP2, TPPP, TPPP2, TPPP3, TPR, TPRA1, TPRG1, TPRG1L, TPRKB, TPRN, TPRX1, TPRXL, TPSAB1, TPSD1, TPST1, TPST2, TPT1,
TPX2, TRA2A, TRA2B, TRABD, TRABD2A, TRADD, TRAF1, TRAF2, TRAF3, TRAF3IP2, TRAF3IP3, TRAF4, TRAF5, TRAF6, TRAF7, TRAFD1, TRAIP, TRAK1, TRAK2, TRAM1, TRAM1L1, TRAM2, TRANK1, TRAP1, TRAPPC1,
TRAPPC10, TRAPPC11, TRAPPC12, TRAPPC13, TRAPPC14, TRAPPC2, TRAPPC2L, TRAPPC3, TRAPPC3L, TRAPPC4, TRAPPC5, TRAPPC6A, TRAPPC6B, TRAPPC8, TRAPPC9, TRARG1, TRAT1, TRDMT1, TREM1, TREM2, TREML2, TREML4, TRERF1, TREX1, TRH,
TRIAP1, TRIB1, TRIB2, TRIB3, TRIM10, TRIM11, TRIM13, TRIM14, TRIM15, TRIM16, TRIM16L, TRIM17, TRIM2, TRIM21, TRIM22, TRIM23, TRIM24, TRIM25, TRIM27, TRIM28, TRIM29, TRIM3, TRIM32, TRIM33, TRIM35,
TRIM37, TRIM38, TRIM4, TRIM40, TRIM41, TRIM42, TRIM43, TRIM44, TRIM45, TRIM46, TRIM47, TRIM49C, TRIM5, TRIM50, TRIM51, TRIM52, TRIM54, TRIM55, TRIM56, TRIM58, TRIM59, TRIM6, TRIM60, TRIM61, TRIM62,
TRIM63, TRIM64C, TRIM65, TRIM66, TRIM67, TRIM68, TRIM69, TRIM7, TRIM71, TRIM73, TRIM8, TRIML1, TRIML2, TRIO, TRIOBP, TRIP10, TRIP11, TRIP12, TRIP13, TRIP4, TRIP6, TRIQK, TRIR, TRIT1, TRMO,
TRMT1, TRMT10A, TRMT10B, TRMT10C, TRMT11, TRMT112, TRMT13, TRMT1L, TRMT2A, TRMT2B, TRMT44, TRMT5, TRMT6, TRMT61A, TRMT61B, TRMT9B, TRMU, TRNAU1AP, TRNT1, TRO, TROAP, TRPA1, TRPC1, TRPC4, TRPC4AP,
TRPC6, TRPC7, TRPM1, TRPM2, TRPM4, TRPM5, TRPM6, TRPM7, TRPM8, TRPS1, TRPT1, TRPV2, TRPV4, TRPV6, TRRAP, TRUB1, TRUB2, TSACC, TSC1, TSC2, TSC22D1, TSC22D2, TSC22D3, TSC22D4, TSEN15,
TSEN2, TSEN34, TSEN54, TSFM, TSG101, TSGA10, TSHR, TSHZ1, TSHZ2, TSHZ3, TSKS, TSKU, TSLIG1, TSLIG2, TSLIG3A, TSLIG3B, TSLIG3C, TSN, TSNARE1, TSNAX, TSNAXIP1, TSPAN12, TSPAN13, TSPAN14, TSPAN15,
TSPAN16, TSPAN17, TSPAN18, TSPAN19, TSPAN2, TSPAN3, TSPAN31, TSPAN32, TSPAN33, TSPAN4, TSPAN5, TSPAN6, TSPAN7, TSPAN8, TSPAN9, TSPEAR, TSPO, TSPOAP1, TSPYL1, TSPYL2, TSPYL4, TSPYL6, TSR1, TSR2, TSR3,
TSSC4, TST, TSTD1, TSTD2, TTBK1, TTBK2, TTC1, TTC12, TTC13, TTC14, TTC16, TTC17, TTC19, TTC21A, TTC21B, TTC22, TTC23, TTC24, TTC27, TTC28, TTC3, TTC31, TTC32, TTC33, TTC38,
TTC39A, TTC39B, TTC39C, TTC4, TTC5, TTC6, TTC7A, TTC7B, TTC8, TTC9, TTC9B, TTC9C, TTF1, TTF2, TTI1, TTI2, TTK, TTL, TTLL1, TTLL10, TTLL11, TTLL12, TTLL13, TTLL2, TTLL4,
TTLL5, TTLL6, TTLL7, TTLL8, TTLL9, TTN, TTPA, TTPAL, TTR, TTYH1, TTYH2, TTYH3, TUB, TUBA1A, TUBA1B, TUBA1C, TUBA3C, TUBA3D, TUBA3E, TUBA4A, TUBA8, TUBAL3, TUBB, TUBB1, TUBB2A,
TUBB2B, TUBB3, TUBB4A, TUBB4B, TUBB6, TUBB8, TUBD1, TUBE1, TUBG1, TUBG2, TUBGCP2, TUBGCP3, TUBGCP4, TUBGCP5, TUBGCP6, TUFM, TUFT1, TULP2, TULP3, TULP4, TUSC1, TUSC2, TUSC3, TUT1, TUT4,
TUT7, TVP23A, TWF1, TWF2, TWIST1, TWNK, TWSG1, TXK, TXLNA, TXLNG, TXN, TXN2, TXNDC11, TXNDC12, TXNDC15, TXNDC16, TXNDC17, TXNDC5, TXNDC9, TXNIP, TXNL1, TXNL4A, TXNL4B, TXNRD1, TXNRD2,
TXNRD3, TYK2, TYMP, TYMS, TYMSOS, TYRO3, TYROBP, TYRP1, TYSND1, TYW1, TYW2, TYW3, TYW5, U2AF1, U2AF1L4, U2AF2, U2SURP, UACA, UAP1, UAP1L1, UBA1, UBA2, UBA3, UBA5, UBA52,
UBA6, UBA7, UBAC1, UBAC2, UBALD1, UBALD2, UBAP1, UBAP2, UBAP2L, UBASH3B, UBB, UBC, UBE2A, UBE2B, UBE2C, UBE2D1, UBE2D2, UBE2D3, UBE2D4, UBE2E1, UBE2E2, UBE2E3, UBE2F, UBE2G1, UBE2H,
UBE2I, UBE2J1, UBE2J2, UBE2K, UBE2L3, UBE2L6, UBE2M, UBE2N, UBE2NL, UBE2O, UBE2Q1, UBE2Q2, UBE2QL1, UBE2R2, UBE2S, UBE2T, UBE2U, UBE2V1, UBE2V2, UBE2W, UBE2Z, UBE3A, UBE3B, UBE3C, UBE3D,
UBE4A, UBE4B, UBFD1, UBIAD1, UBL3, UBL4A, UBL4B, UBL5, UBL7, UBLCP1, UBN1, UBN2, UBOX5, UBP1, UBQLN1, UBQLN2, UBQLN3, UBQLN4, UBQLNL, UBR1, UBR2, UBR3, UBR4, UBR5, UBR7,
UBTD1, UBTD2, UBTF, UBXN1, UBXN10, UBXN11, UBXN2A, UBXN2B, UBXN4, UBXN6, UBXN7, UCHL1, UCHL3, UCHL5, UCK1, UCK2, UCKL1, UCMA, UCN, UCN3, UCP1, UCP2, UCP3, UEVLD, UFC1,
UFD1, UFL1, UFM1, UFSP1, UFSP2, UGCG, UGDH, UGGT1, UGGT2, UGP2, UGT3A1, UGT8, UHMK1, UHRF2, UIMC1, ULBP2, ULK1, ULK2, ULK3, ULK4, UMODL1-AS1, UMPS, UNC119, UNC119B, UNC13A,
UNC13B, UNC13C, UNC13D, UNC45A, UNC50, UNC5B, UNC5C, UNC5CL, UNC5D, UNC93A, UNC93B1, UNG, UNK, UPB1, UPF1, UPF2, UPF3A, UPF3B, UPK1B, UPK2, UPK3A, UPK3B, UPK3BL2, UPP1, UPRT,
UQCC1, UQCC2, UQCC3, UQCC4, UQCC5, UQCC6, UQCR10, UQCR11, UQCRB, UQCRC1, UQCRC2, UQCRFS1, UQCRH, UQCRQ, URB1, URB2, URGCP, URI1, URM1, UROC1, UROD, UROS, USB1, USE1, USF1,
USF2, USF3, USH1C, USH1G, USHBP1, USO1, USP1, USP10, USP11, USP12, USP13, USP14, USP15, USP16, USP17L10, USP17L13, USP17L15, USP17L18, USP17L2, USP17L20, USP17L21, USP17L25, USP17L26, USP17L27, USP17L28,
USP17L29, USP17L30, USP17L5, USP18, USP19, USP2, USP20, USP21, USP22, USP24, USP25, USP28, USP29, USP3, USP30, USP31, USP32, USP33, USP34, USP35, USP36, USP37, USP38, USP39, USP4,
USP40, USP42, USP43, USP44, USP45, USP46, USP47, USP48, USP49, USP5, USP50, USP53, USP54, USP6NL, USP7, USP8, USP9X, USP9Y, USPL1, UST, UTP11, UTP14A, UTP14C, UTP15, UTP18,
UTP20, UTP23, UTP25, UTP3, UTP4, UTP6, UTRN, UTS2, UTS2B, UTY, UVRAG, UVSSA, UXS1, UXT, VAC14, VAMP1, VAMP2, VAMP3, VAMP4, VAMP5, VAMP7, VAMP8, VANGL1, VANGL2, VAPA,
VAPB, VARS1, VASH1, VASH2, VASN, VASP, VAT1, VAT1L, VAV1, VAV2, VAV3, VAX1, VBP1, VCAM1, VCAN, VCF1, VCF2, VCL, VCP, VCPIP1, VCPKMT, VDAC1, VDAC2, VDAC3, VDR,
VEGFA, VEGFB, VEGFC, VEGFD, VENTX, VEPH1, VEZF1, VEZT, VGLL1, VGLL3, VGLL4, VHL, VIL1, VILL, VIM, VIP, VIPAS39, VIPR1, VIPR2, VIRMA, VIT, VKORC1, VKORC1L1, VLDLR, VMA12,
VMA21, VMA22, VMAC, VMO1, VMP1, VNN1, VNN2, VNN3P, VOPP1, VPREB1, VPREB3, VPS13A, VPS13B, VPS13C, VPS13D, VPS16, VPS18, VPS25, VPS26A, VPS26B, VPS26C, VPS28, VPS29, VPS33A, VPS33B,
VPS35, VPS35L, VPS36, VPS37A, VPS37B, VPS37C, VPS37D, VPS39, VPS41, VPS45, VPS4A, VPS4B, VPS50, VPS51, VPS52, VPS53, VPS54, VPS72, VPS8, VPS9D1, VRK1, VRK2, VRK3, VRTN, VSIG1,
VSIG10, VSIG2, VSIG4, VSIG8, VSIR, VSNL1, VSTM2A, VSTM4, VSTM5, VSX2, VTA1, VTCN1, VTI1A, VTI1B, VWA1, VWA2, VWA3A, VWA5A, VWA5B1, VWA5B2, VWA8, VWCE, VWF, VXN, WAC,
WAPL, WARS1, WARS2, WAS, WASF1, WASF2, WASF3, WASH4P, WASHC2A, WASHC3, WASHC4, WASHC5, WASL, WBP1, WBP11, WBP1L, WBP2, WBP2NL, WBP4, WDCP, WDFY1, WDFY2, WDFY3, WDFY4, WDHD1,
WDPCP, WDR1, WDR11, WDR12, WDR13, WDR18, WDR19, WDR20, WDR24, WDR25, WDR26, WDR27, WDR3, WDR31, WDR33, WDR35, WDR36, WDR37, WDR4, WDR41, WDR43, WDR44, WDR45, WDR45B, WDR46,
WDR47, WDR48, WDR49, WDR5, WDR53, WDR54, WDR55, WDR59, WDR5B, WDR6, WDR62, WDR64, WDR7, WDR70, WDR72, WDR73, WDR74, WDR75, WDR76, WDR77, WDR81, WDR82, WDR83, WDR83OS, WDR86,
WDR87, WDR88, WDR89, WDR90, WDR91, WDR93, WDSUB1, WDTC1, WEE1, WEE2, WFDC1, WFDC11, WFDC3, WFDC5, WFDC9, WFIKKN1, WFIKKN2, WFS1, WHAMM, WHRN, WIF1, WIPF1, WIPF2, WIPF3, WIPI1,
WIPI2, WIZ, WLS, WNK1, WNK2, WNK4, WNT10A, WNT11, WNT16, WNT2, WNT2B, WNT3A, WNT4, WNT5A, WNT5B, WNT6, WNT7A, WNT7B, WNT8A, WNT8B, WNT9A, WNT9B, WRAP53, WRAP73, WRN,
WRNIP1, WSB1, WSB2, WSCD1, WSCD2, WT1, WTAP, WTIP, WWC1, WWC2, WWC3, WWOX, WWP1, WWP2, WWTR1, XAB2, XAF1, XAGE2, XAGE3, XAGE5, XBP1, XCL1, XCL2, XCR1, XG,
XIAP, XIRP1, XIRP2, XK, XKR3, XKR4, XKR6, XKR8, XKRX, XPA, XPC, XPNPEP1, XPNPEP2, XPNPEP3, XPO1, XPO4, XPO5, XPO6, XPO7, XPOT, XPR1, XRCC1, XRCC2, XRCC3, XRCC4,
XRCC5, XRCC6, XRN1, XRN2, XRRA1, XTBD1, XXYLT1, XYLB, XYLT1, XYLT2, YA011, YAE1, YAF2, YAP1, YARS1, YARS2, YBEY, YBX1, YBX2, YBX3, YDJC, YEATS2, YEATS4, YES1, YG018,
YI025, YI029, YIF1A, YIF1B, YIPF1, YIPF2, YIPF3, YIPF4, YIPF5, YIPF6, YIPF7, YJU2, YJU2B, YK004, YK019, YKT6, YLPM1, YME1L1, YOD1, YP010, YP021, YPEL1, YPEL2, YPEL3, YPEL4,
YPEL5, YQ037, YRDC, YS003, YT011, YTHDC1, YTHDC2, YTHDF1, YTHDF2, YU007, YWHAB, YWHAE, YWHAG, YWHAH, YWHAQ, YWHAZ, YY1, YY1AP1, YY2, ZAP70, ZAR1L, ZBED1, ZBED10P, ZBED11, ZBED2,
ZBED3, ZBED4, ZBED5, ZBED8, ZBED8L, ZBTB1, ZBTB10, ZBTB11, ZBTB14, ZBTB16, ZBTB17, ZBTB18, ZBTB2, ZBTB20, ZBTB21, ZBTB24, ZBTB25, ZBTB26, ZBTB3, ZBTB32, ZBTB33, ZBTB34, ZBTB35, ZBTB37, ZBTB38,
ZBTB39, ZBTB4, ZBTB40, ZBTB41, ZBTB42, ZBTB43, ZBTB44, ZBTB45, ZBTB46, ZBTB47, ZBTB48, ZBTB49, ZBTB5, ZBTB6, ZBTB7A, ZBTB7B, ZBTB7C, ZBTB8A, ZBTB9, ZC2HC1A, ZC2HC1B, ZC2HC1C, ZC3H10, ZC3H11A, ZC3H11D,
ZC3H12A, ZC3H12B, ZC3H12C, ZC3H13, ZC3H14, ZC3H15, ZC3H18, ZC3H3, ZC3H4, ZC3H6, ZC3H7A, ZC3H7B, ZC3H8, ZC3HAV1, ZC3HAV1L, ZC3HC1, ZCCHC10, ZCCHC12, ZCCHC14, ZCCHC17, ZCCHC2, ZCCHC24, ZCCHC3, ZCCHC4, ZCCHC7,
ZCCHC8, ZCCHC9, ZCRB1, ZCWPW1, ZCWPW2, ZDBF2, ZDHHC1, ZDHHC11, ZDHHC11B, ZDHHC12, ZDHHC13, ZDHHC14, ZDHHC16, ZDHHC17, ZDHHC18, ZDHHC2, ZDHHC20, ZDHHC21, ZDHHC23, ZDHHC24, ZDHHC3, ZDHHC4, ZDHHC5, ZDHHC6, ZDHHC7,
ZDHHC8, ZDHHC9, ZEB1, ZEB2, ZER1, ZFAND1, ZFAND2A, ZFAND2B, ZFAND3, ZFAND4, ZFAND5, ZFAND6, ZFAT, ZFC3H1, ZFHX2, ZFHX3, ZFHX4, ZFP1, ZFP14, ZFP28, ZFP3, ZFP30, ZFP36, ZFP36L1, ZFP36L2,
ZFP37, ZFP41, ZFP42, ZFP62, ZFP64, ZFP69B, ZFP82, ZFP90, ZFPL1, ZFPM1, ZFPM2, ZFR, ZFR2, ZFTRAF1, ZFX, ZFY, ZFYVE1, ZFYVE16, ZFYVE19, ZFYVE21, ZFYVE26, ZFYVE27, ZFYVE28, ZFYVE9, ZG16,
ZG16B, ZGLP1, ZGPAT, ZHX1, ZHX2, ZHX3, ZIC1, ZIC2, ZIC3, ZIC4, ZIK1, ZIM3, ZKSCAN1, ZKSCAN2, ZKSCAN3, ZKSCAN4, ZKSCAN5, ZKSCAN7, ZKSCAN8, ZMAT1, ZMAT2, ZMAT3, ZMAT5, ZMIZ1, ZMIZ2,
ZMPSTE24, ZMYM1, ZMYM2, ZMYM3, ZMYM4, ZMYM5, ZMYND10, ZMYND11, ZMYND15, ZMYND19, ZMYND8, ZNF100, ZNF101, ZNF106, ZNF107, ZNF112, ZNF114, ZNF117, ZNF12, ZNF121, ZNF124, ZNF132, ZNF133, ZNF134, ZNF135,
ZNF136, ZNF138, ZNF14, ZNF140, ZNF141, ZNF142, ZNF143, ZNF146, ZNF148, ZNF154, ZNF155, ZNF157, ZNF16, ZNF160, ZNF165, ZNF169, ZNF17, ZNF174, ZNF175, ZNF177, ZNF18, ZNF180, ZNF181, ZNF182, ZNF184,
ZNF185, ZNF189, ZNF19, ZNF195, ZNF197, ZNF2, ZNF20, ZNF200, ZNF202, ZNF205, ZNF207, ZNF208, ZNF211, ZNF212, ZNF213, ZNF215, ZNF217, ZNF219, ZNF22, ZNF22-AS1, ZNF222, ZNF223, ZNF226, ZNF227, ZNF229,
ZNF23, ZNF230, ZNF232, ZNF233, ZNF235, ZNF236, ZNF24, ZNF248, ZNF25, ZNF250, ZNF251, ZNF254, ZNF256, ZNF257, ZNF263, ZNF264, ZNF266, ZNF267, ZNF268, ZNF273, ZNF274, ZNF275, ZNF276, ZNF277, ZNF28,
ZNF280A, ZNF280C, ZNF280D, ZNF281, ZNF282, ZNF286A, ZNF287, ZNF292, ZNF296, ZNF3, ZNF30, ZNF300, ZNF302, ZNF304, ZNF317, ZNF318, ZNF319, ZNF32, ZNF320, ZNF321P, ZNF322, ZNF324, ZNF326, ZNF329, ZNF331,
ZNF333, ZNF334, ZNF335, ZNF337, ZNF33A, ZNF33B, ZNF34, ZNF341, ZNF343, ZNF345, ZNF346, ZNF347, ZNF35, ZNF354A, ZNF354B, ZNF354C, ZNF358, ZNF362, ZNF366, ZNF367, ZNF37A, ZNF382, ZNF383, ZNF384, ZNF385A,
ZNF385B, ZNF385D, ZNF391, ZNF394, ZNF395, ZNF397, ZNF398, ZNF404, ZNF407, ZNF408, ZNF41, ZNF410, ZNF414, ZNF415, ZNF416, ZNF417, ZNF418, ZNF419, ZNF420, ZNF423, ZNF426, ZNF428, ZNF429, ZNF43, ZNF430,
ZNF431, ZNF433, ZNF436, ZNF438, ZNF439, ZNF44, ZNF440, ZNF441, ZNF443, ZNF444, ZNF445, ZNF446, ZNF449, ZNF45, ZNF451, ZNF454, ZNF460, ZNF461, ZNF462, ZNF467, ZNF468, ZNF470, ZNF471, ZNF473, ZNF474,
ZNF48, ZNF480, ZNF484, ZNF487, ZNF488, ZNF490, ZNF493, ZNF496, ZNF497, ZNF500, ZNF501, ZNF502, ZNF503, ZNF506, ZNF507, ZNF510, ZNF511, ZNF512, ZNF512B, ZNF513, ZNF514, ZNF516, ZNF517, ZNF518B, ZNF519,
ZNF521, ZNF524, ZNF525, ZNF526, ZNF527, ZNF528, ZNF529, ZNF530, ZNF532, ZNF540, ZNF541, ZNF543, ZNF544, ZNF546, ZNF547, ZNF548, ZNF549, ZNF550, ZNF551, ZNF552, ZNF554, ZNF555, ZNF557, ZNF558, ZNF559,
ZNF561, ZNF562, ZNF565, ZNF566, ZNF567, ZNF568, ZNF569, ZNF57, ZNF570, ZNF571, ZNF572, ZNF573, ZNF574, ZNF575, ZNF576, ZNF577, ZNF579, ZNF580, ZNF581, ZNF582, ZNF583, ZNF584, ZNF585A, ZNF585B, ZNF586,
ZNF587, ZNF589, ZNF592, ZNF593, ZNF594, ZNF595, ZNF596, ZNF597, ZNF598, ZNF599, ZNF600, ZNF605, ZNF606, ZNF607, ZNF608, ZNF609, ZNF610, ZNF611, ZNF613, ZNF614, ZNF615, ZNF616, ZNF618, ZNF619, ZNF620,
ZNF621, ZNF622, ZNF623, ZNF624, ZNF626, ZNF627, ZNF628, ZNF629, ZNF638, ZNF639, ZNF641, ZNF644, ZNF646, ZNF648, ZNF649, ZNF652, ZNF653, ZNF654, ZNF655, ZNF66, ZNF660, ZNF662, ZNF664, ZNF665, ZNF667,
ZNF668, ZNF669, ZNF670, ZNF671, ZNF672, ZNF674, ZNF675, ZNF677, ZNF678, ZNF680, ZNF682, ZNF683, ZNF684, ZNF687, ZNF688, ZNF689, ZNF69, ZNF691, ZNF692, ZNF695, ZNF696, ZNF697, ZNF7, ZNF70, ZNF700,
ZNF701, ZNF703, ZNF704, ZNF706, ZNF707, ZNF708, ZNF709, ZNF71, ZNF710, ZNF711, ZNF714, ZNF717, ZNF721, ZNF726, ZNF736, ZNF738, ZNF74, ZNF740, ZNF746, ZNF747, ZNF749, ZNF750, ZNF75A, ZNF75D, ZNF76,
ZNF763, ZNF764, ZNF765, ZNF766, ZNF768, ZNF77, ZNF770, ZNF772, ZNF773, ZNF774, ZNF775, ZNF776, ZNF777, ZNF778, ZNF780A, ZNF780B, ZNF781, ZNF782, ZNF783, ZNF784, ZNF785, ZNF786, ZNF787, ZNF789, ZNF79,
ZNF790, ZNF791, ZNF792, ZNF793, ZNF799, ZNF8, ZNF80, ZNF800, ZNF804A, ZNF804B, ZNF805, ZNF808, ZNF81, ZNF812P, ZNF813, ZNF814, ZNF816, ZNF821, ZNF823, ZNF827, ZNF83, ZNF830, ZNF831, ZNF836, ZNF837,
ZNF839, ZNF84, ZNF841, ZNF844, ZNF845, ZNF846, ZNF85, ZNF852, ZNF860, ZNF862, ZNF875, ZNF879, ZNF880, ZNF891, ZNF90, ZNF91, ZNF92, ZNF93, ZNFX1, ZNG1A, ZNG1B, ZNG1E, ZNG1F, ZNHIT1, ZNHIT3,
ZNHIT6, ZNRD2, ZNRF1, ZNRF2, ZNRF3, ZP1, ZP2, ZP3, ZP4, ZPR1, ZRANB1, ZRANB2, ZRANB3, ZRSR2, ZRSR2P1, ZSCAN1, ZSCAN12, ZSCAN16, ZSCAN18, ZSCAN2, ZSCAN20, ZSCAN21, ZSCAN22, ZSCAN23, ZSCAN25,
ZSCAN29, ZSCAN30, ZSCAN31, ZSCAN32, ZSCAN4, ZSCAN5A, ZSCAN5B, ZSCAN5C, ZSCAN9, ZSWIM1, ZSWIM2, ZSWIM3, ZSWIM4, ZSWIM5, ZSWIM6, ZSWIM7, ZSWIM8, ZSWIM9, ZUP1, ZW10, ZWILCH, ZWINT, ZXDA, ZXDB, ZXDC,
ZYG11A, ZYG11B, ZYX, ZZEF1, ZZZ3

Set: Placenta
